decreased langerhans cell number
Mus musculus (genes given as human orthologs), Harmonizome dataset MPO Gene-Phenotype Associations

reduction in the number of stellate dendritic cells of myeloid origin, that appear clear on light microscopy and has a dark-staining, indented nucleus and characteristic inclusions (Birbeck granules) in the cytoplasm; Langerhans cells are found principally in the stratum spinosum of the epidermis, but they also occur in other stratified epithelia and have been identified in the lung, lymph nodes, spleen, and thymus (Mammalian Phenotype Ontology, MP_0008119)

Link: http://www.informatics.jax.org/searches/Phat.cgi?id=MP:0008119
Set type: phenotype
Association: gene-phenotype associations from phenotyping studies of knockout mice
Measurement: association by various assays depending on phenotype

Genes (9):
CSF1R, CLEC10A, TGFB1, CSF1, IL34, RUNX3, CD207, TNFSF11, ITGB6
